4-Diphenylacetoxy-1,1-dimethylpiperidinium
Homo sapiens, DSigDB

Evidence: ChEMBL activity

Targets (1):
- EHMT2 (euchromatic histone lysine methyltransferase 2): Potency 6701.6 nM
